Disease: apraxia
Species: Mus musculus
Database: Alliance of Genome Resources disease annotations
Description: An agnosia that is a loss of the ability to map out physical actions in order to repeat them in functional activities.
Identifier: DOID:0060135
Synonyms: apraxia of phonation; apraxias; articulatory apraxia; Articulatory Dyspraxia; articulatory dyspraxias; CAS
Parent terms: is a agnosia; is a Psychomotor Disorders
Child terms with annotated genes: early-onset ataxia with oculomotor apraxia and hypoalbuminemia (1); spinocerebellar ataxia with axonal neuropathy 2 (1); ataxia-oculomotor apraxia 3 (1); Wieacker-Wolff syndrome (1); ocular motor apraxia, Cogan type (1); ataxia-oculomotor apraxia 4 (1); speech-language disorder-1 (1)
Evidence codes: IEA electronic annotation

Associated genes (1):
- Smg9 (SMG9 nonsense mediated mRNA decay factor): implicated via orthology, IEA based on SMG9 (Hsa)

Further genes annotated to more specific terms (7):
Pnkp, Aptx, Zc4h2, Pik3r5, Dscaml1, Foxp2, Setx
